Organism: Mus musculus
Source: miEAA, miRPathDB GO Biological process mature

microRNAs (3):
- mmu-miR-1843a-3p
- mmu-miR-344-3p
- mmu-miR-344c-3p

microRNA set: T cell homeostasis
